microRNA set: UGUUCUU
Species: Homo sapiens
Database: miEAA, miRBase Seed family mature

microRNAs (1):
- hsa-miR-4677-5p
